Organism: Sus scrofa
Source: Gene Ontology annotations
Aspect: molecular function
Evidence codes: IBA biological aspect of ancestor; IDA direct assay; IEA electronic annotation; ISS sequence or structural similarity

Genes annotated directly (3):
- ENPP3 (ectonucleotide pyrophosphatase/phosphodiesterase 3): enables, IEA
- GARS1 (glycyl-tRNA synthetase 1): enables, IEA
- NUDT2 (nudix hydrolase 2): enables, IDA PMID:9147133; IEA; IBA; ISS PMID:11738085

GO term: bis(5'-nucleosyl)-tetraphosphatase (asymmetrical) activity
Catalysis of the reaction: P(1),P(4)-bis(5'-nucleosyl)tetraphosphate + H2O = NTP + NMP. Acts on bis(5'-guanosyl)-, bis(5'-xanthosyl)-, bis(5'-adenosyl)- and bis(5'-uridyl)-tetraphosphate.
Identifier: GO:0004081
Parent terms: is a bis(5'-nucleosyl)-tetraphosphatase activity
